Phenotype: Reduced neutrophil myeloperoxidase activity
Species: Homo sapiens
Database: Human Phenotype Ontology gene annotations
Description: Concentration or activity of myeloperoxidase (EC 1.11.1.7) as measured in neutrophils is below the limits of normal.
Identifier: HP:6000375
Parent terms: is a Abnormal leukocyte enzyme concentration or activity

Genes with this phenotype in their diseases (1):
- MPO (myeloperoxidase): myeloperoxidase deficiency (OMIM:254600)
